unchar_5 iModulon
Synechococcus elongatus PCC 7942, iModulonDB, dataset elprecise300

Category: uncharacterized
Method: independent component analysis of an RNA expression compendium
Expression variance explained: 0.44%

Member genes:
- HTX97_RS00035
- Synpcc7942_0014
- Synpcc7942_0015
- Synpcc7942_0017
- Synpcc7942_0035
- Synpcc7942_0047
- Synpcc7942_0085
- Synpcc7942_0094
- Synpcc7942_0115
- Synpcc7942_0119
- Synpcc7942_0129
- Synpcc7942_0182
- Synpcc7942_0214
- Synpcc7942_0230
- Synpcc7942_0251
- Synpcc7942_0302
- Synpcc7942_0306
- Synpcc7942_0358
- Synpcc7942_0365
- Synpcc7942_0371
- Synpcc7942_0384
- Synpcc7942_0406
- Synpcc7942_0414
- Synpcc7942_0419
- Synpcc7942_0445
- Synpcc7942_0451
- Synpcc7942_0460
- Synpcc7942_0476
- Synpcc7942_0492
- Synpcc7942_0547
- Synpcc7942_0555
- Synpcc7942_0574
- Synpcc7942_0589
- Synpcc7942_0615
- Synpcc7942_0651
- Synpcc7942_0668
- Synpcc7942_0675
- Synpcc7942_0676
- Synpcc7942_0721
- Synpcc7942_0729
- Synpcc7942_0743
- Synpcc7942_0755
- Synpcc7942_0837
- Synpcc7942_0894
- Synpcc7942_0900
- Synpcc7942_0913
- Synpcc7942_0996
- Synpcc7942_1041
- Synpcc7942_1043
- Synpcc7942_1084
- Synpcc7942_1097
- Synpcc7942_1120
- Synpcc7942_1126
- Synpcc7942_1155
- Synpcc7942_1161
- Synpcc7942_1173
- Synpcc7942_1189
- Synpcc7942_1205
- Synpcc7942_1222
- Synpcc7942_1255
- Synpcc7942_1282
- Synpcc7942_1318
- Synpcc7942_1371
- Synpcc7942_1516
- Synpcc7942_1556
- Synpcc7942_1564
- Synpcc7942_1568
- Synpcc7942_1571
- Synpcc7942_1586
- Synpcc7942_1653
- Synpcc7942_1720
- Synpcc7942_1726
- Synpcc7942_1744
- Synpcc7942_1819
- Synpcc7942_1826
- Synpcc7942_1843
- Synpcc7942_1921
- Synpcc7942_2024
- Synpcc7942_2091
- Synpcc7942_2097
- Synpcc7942_2166
- Synpcc7942_2233
- Synpcc7942_2268
- Synpcc7942_2302
- Synpcc7942_2319
- Synpcc7942_2327
- Synpcc7942_2350
- Synpcc7942_2371
- Synpcc7942_2379
- Synpcc7942_2413
- Synpcc7942_2416
- Synpcc7942_2505
- Synpcc7942_2562
- Synpcc7942_2575
- Synpcc7942_2610
- Synpcc7942_B2619
- Synpcc7942_B2622
- Synpcc7942_B2630
- Synpcc7942_B2632
- Synpcc7942_B2657
- Synpcc7942_B2639
